Organism: Nakaseomyces glabratus CBS 138
Source: Gene Ontology annotations
Aspect: cellular component
Evidence codes: IEA electronic annotation

Genes annotated directly (3):
- CAGL0B02497g: located in, IEA
- TUB2 (beta-tubulin): located in, IEA
- CAGL0J08888g: located in, IEA

Further genes annotated to more specific terms (9):
CAGL0F05467g CAGL0H09438g CAGL0I07029g CAGL0J01089g CAGL0L03223g CAGL0M02189g CAGL0M07898g CAGL0M10153g KAR3

GO term: microtubule
Any of the long, generally straight, hollow tubes of internal diameter 12-15 nm and external diameter 24 nm found in a wide variety of eukaryotic cells; each consists (usually) of 13 protofilaments of polymeric tubulin, staggered in such a manner that the tubulin monomers are arranged in a helical pattern on the microtubular surface, and with the alpha/beta axes of the tubulin subunits parallel to the long axis of the tubule; exist in equilibrium with pool of tubulin monomers and can be rapidly assembled or disassembled in response to physiological stimuli; concerned with force generation, e.g. in the spindle.
Identifier: GO:0005874
Synonyms: microtubuli; microtubulus
Parent terms: is a polymeric cytoskeletal fiber; part of microtubule cytoskeleton
Child terms with annotated genes: spindle microtubule (9); nuclear microtubule (1); cytoplasmic microtubule (6); microtubule end (3)
